GMDS-DT (Homo sapiens): relations recorded in curated interaction databases

GMDS-DT interacts with VIRMA (BioGRID) [PMID 29507755].